# thoracic duct

Organism: Mus musculus
Source: Alliance of Genome Resources curated wild-type expression
Aspect: anatomical structure

Genes expressed here (1):
- Asap1 (ArfGAP with SH3 domain, ankyrin repeat and PH domain1): (TS27, RT-PCR) PMID:31246957

Identifier: EMAPA:19310
Parent terms: part of lymphatic system
